Organism: Homo sapiens
Source: Harmonizome dataset Reactome Pathways 2024
Set type: pathway
Association: protein-pathway associations from curated pathways
Measurement: association by literature curation

Genes (11):
CBFA2T2 PDPN SOX17 NANOS3 BMP4 PRDM1 CXCR4 EOMES TET2 TFAP2C NANOG

Gene list: Specification of primordial germ cells
Link: https://reactome.org/PathwayBrowser/#/R-HSA-9827857
